Gene set: PMC9932992-mmc7.xlsx-S6D-Table S6D Per-gene Per-Sample AR Data LCLs AR
Species: Homo sapiens
Database: Enrichr library Rummagene transcription factors
Study: PMC9932992
Set type: gene sets mined from supplementary tables of open-access papers
Resource: https://rummagene.com/

Genes (265):
ABCB7, ABCD1, ACOT9, ACSL4, AIFM1, AKAP17A, AKAP17BP, ALG13, AMER1, AMMECR1, AP1S2, APOO, APOOL, ARAF, ARHGAP4, ARHGAP6, ARHGEF6, ARHGEF9, ARMCX2, ARMCX3, ARMCX5, ARMCX6, ATG4A, ATP11C, ATP6AP1,
ATP6AP2, ATP7A, ATRX, BCAP31, BCOR, BEX1, BEX2, BEX4, BIRC8, BRCC3, BRWD3, BTK, C1GALT1C1, CA5B, CASK, CCDC22, CD99, CD99L2, CDKL5, CENPI, CETN2, CFP, CHIC1, CHM, CHST7,
CSTF2, CTPS2, CUL4B, CYBB, CYSLTR1, DDX3X, DHRSX, DIAPH2, DKC1, DLG3, DMD, DNASE1L1, DOCK11, DYNLT3, EDA2R, EIF1AX, EIF1AY, EIF2S3, EIF2S3B, ELF4, ELK1, ENOX2, ERCC6L, F8, FAM199X,
FAM3A, FAM50A, FANCB, FHL1, FLNA, FMR1, FTSJ1, FUNDC1, G6PD, GDI1, GEMIN8, GLA, GNL3L, GPKOW, GPR174, GRIPAP1, GSPT2, GTPBP6, HCCS, HCFC1, HDAC6, HDAC8, HDX, HMGB3, HMGN5,
HNRNPH2, HTATSF1, HUWE1, IDH3G, IDS, IGBP1, IGBP1C, IL13RA1, IL3RA, IRAK1, ITM2A, JADE3, KANTR, KDM5C, KDM6A, KIF4A, KIF4B, KLF8, KLHL15, LAGE3, LAMP2, LAS1L, MAGED1, MAGED2, MAGEH1,
MAP7D2, MAP7D3, MBNL3, MBTPS2, MCTS1, MECP2, MED12, MED14, MID1IP1, MMGT1, MORF4L2, MOSPD1, MOSPD2, MPP1, MSL3, MTMR1, NAA10, NKRF, NONO, NSDHL, NXT2, OCRL, OFD1, OGT, OTUD5,
P2RY10, PDHA1, PDK3, PGK1, PGRMC1, PHF6, PHF8, PHKA2, PIGA, PIM2, PIN4, PIR, PJA1, PLCXD1, PLP2, PLS3, PLXNA3, POLA1, PPP1R3F, PRICKLE3, PRKX, PRKY, PRPS1, PRPS2, PUDP,
RAB39B, RAB9A, RAP2C, RBBP7, RBM3, RBM41, RBMX2, RENBP, RLIM, RNF113A, RP2, RPGR, RPL36A, RPL39, RPS4X, RPS6KA3, RRAGB, SASH3, SAT1, SH3BGRL, SLC10A3, SLC25A43, SLC25A5, SLC25A53, SLC35A2,
SLC38A5, SLC6A8, SLC9A6, SLC9A7, SMC1A, SMS, SNX12, SOWAHD, SPIN4, SSR4, STK26, SUV39H1, SYAP1, TAB3, TAF1, TAF1L, TAF9B, TBC1D25, TBC1D8B, TBL1X, TBL1Y, TCEANC, TFE3, THOC2, TIMM17B,
TIMP1, TLR7, TMEM164, TMSB4X, TRAPPC2, TRMT2B, TRO, TSC22D3, TSPYL2, TXLNG, UBA1, UBE2A, UBL4A, UBQLN2, UPF3B, UPRT, USP11, USP9X, UTP14A, UTP14C, VAMP7, VBP1, VMA21, WDR13, WDR44,
WDR45, XIAP, YIPF6, ZBTB33, ZDHHC9, ZFX, ZMYM3, ZNF275, ZNF280C, ZNF449, ZNF711, ZRSR2, ZRSR2P1, ZXDA, ZXDB
